Gene list: Human papillomavirus type 68 E6 (gene: E6)
Species: Homo sapiens
Database: Enrichr library Virus-Host PPI P-HIPSTer 2020
Set type: human proteins that interact, or are predicted to interact, with a virus or viral protein
Resource: http://phipster.org/

Genes (24):
YWHAH, B2M, ARHGEF4, EZR, TRIB3, GRB2, SFN, STAT1, GSK3B, YWHAZ, SRC, STAT3, EP300, CDK2, BAG3, YWHAE, CSNK2A1, VCAM1, YWHAG, PFAS, YWHAB, ELAVL1, APP, YWHAQ
